Gene list: negative regulation of translation
Species: Homo sapiens
Database: Harmonizome dataset GO Biological Process Annotations 2023
Description: Any process that stops, prevents, or reduces the frequency, rate or extent of the chemical reactions and pathways resulting in the formation of proteins by the translation of mRNA. (Gene Ontology, GO_0017148)
Link: http://amigo.geneontology.org/amigo/term/GO_0017148
Set type: biological process
Association: gene-biological process associations from curated gene annotations
Measurement: association by literature curation

Genes (108):
AGO1, AGO2, AGO3, AGO4, BTG2, C8orf88, CALR, CAPRIN1, CELF1, CNOT1, CNOT10, CNOT9, CPEB1, CPEB2, CPEB3, CPEB4, CSNK2A1, DAPK1, DAPK3, DDX3X, DDX6, DHFR, DHX36, EIF2AK2, EIF2AK3,
EIF2AK4, EIF3E, EIF4A3, EIF4E2, EIF4EBP1, EIF4EBP2, EIF4EBP3, EIF4ENIF1, EIF4G1, EIF6, ENC1, EPHA4, EPRS1, FMR1, FTO, FXR1, FXR2, GAPDH, GIGYF2, GRB7, GZMB, IFRD2, IGF2BP1, IGF2BP2, IGF2BP3,
IGFBP5, ILF3, LARP1, LIN28A, LSM14A, MALSU1, METTL14, METTL16, METTL3, MEX3D, MRPL13, NANOS1, NANOS2, NANOS3, NHLRC1, NHLRC3, NMNAT2, NUCLEOLIN, PAIP2, PAIP2B, PARP16, PATL2, PCIF1, PRG3, PUM1,
PUS7, RACK1, RBM24, RBM4, RIDA, RNF139, ROCK1, ROCK2, RPL13A, RPS3, SERBP1, SHMT1, SYNCRIP, TIA1, TNRC6A, TNRC6B, TNRC6C, TOB1, TPR, TRIM2, TRIM3, TRIM71, TSC1, TYMS, UNK,
YBX1, YTHDF1, YTHDF2, YTHDF3, ZAR1, ZAR1L, ZFP36, ZNF540
